Gene list: gpr3
Species: Homo sapiens
Database: Harmonizome dataset GeneRIF Biological Term Annotations
Description: G protein-coupled receptor 3. This gene is a member of the G protein-coupled receptor family and is found in the cell membrane. G protein-coupled receptors, characterized by a seven transmembrane domain motif, are involved in translating outside signals into G protein mediated intracellular effects. The encoded protein activates adenylate cyclase and modulates amyloid-beta production in a mouse model, suggesting that it may play a role in Alzheimer's disease. [provided by RefSeq, Oct 2012] (NCBI Entrez Gene Database, 2827)
Set type: biological term
Association: gene-biological term associations from literature-supported statements describing functions of genes
Measurement: association by literature curation

Genes (3):
APP, ARRB2, GPR3
